Organism: Homo sapiens
Source: miEAA, miRPathDB GO Biological process mature

microRNAs (3):
hsa-miR-132-3p, hsa-miR-133a-3p, hsa-miR-124-3p

microRNA set: receptor-mediated endocytosis involved in cholesterol transport
